Organism: Homo sapiens
Source: KEA3, mentha library
Content: binding partners from mentha

Interacting proteins (28):
- DLG1 (discs large MAGUK scaffold protein 1)
- DUSP1 (dual specificity phosphatase 1)
- ERBIN (erbb2 interacting protein)
- GCH1 (GTP cyclohydrolase 1)
- GTF2I (general transcription factor IIi)
- HTRA2 (HtrA serine peptidase 2)
- MAP2K6 (mitogen-activated protein kinase kinase 6)
- MAPK1 (mitogen-activated protein kinase 1)
- MAPK13 (mitogen-activated protein kinase 13)
- MAPK15 (mitogen-activated protein kinase 15)
- MBP (myelin basic protein)
- MYLK3 (myosin light chain kinase 3)
- PARP11 (poly(ADP-ribose) polymerase family member 11)
- PDGFRL (platelet derived growth factor receptor like)
- PKM (pyruvate kinase M1/2)
- PKN1 (protein kinase N1)
- PRP4K (pre-mRNA processing factor kinase PRP4K)
- PTPN4 (protein tyrosine phosphatase non-receptor type 4)
- RCSD1 (RCSD domain containing 1)
- ROBO1 (roundabout guidance receptor 1)
- SCRIB (scribble planar cell polarity protein)
- SHMT2 (serine hydroxymethyltransferase 2)
- SIAH1 (siah E3 ubiquitin protein ligase 1)
- SNTA1 (syntrophin alpha 1)
- SRPK1 (SRSF protein kinase 1)
- SRPK3 (SRSF protein kinase 3)
- TAB1 (TGF-beta activated kinase 1 (MAP3K7) binding protein 1)
- TERF1 (telomeric repeat binding factor 1)

Kinase: MAPK12 (mitogen-activated protein kinase 12)
